# tendon formation (GO:0035992)

Organism: Danio rerio
Source: FishEnrichr library GO Biological Process GeneRIF
Set type: genes linked to the term through PubMed papers that mention both

Genes (9):
- selenon (selenoprotein N)
- prp
- cyp26b1 (cytochrome P450 family 26 subfamily B member 1)
- myod1 (myogenic differentiation 1)
- mkxa (mohawk homeobox a)
- thbs4b (thrombospondin 4b)
- mmp11a (matrix metallopeptidase 11a)
- col12a1a (collagen, type XII, alpha 1a)
- mmp11b (matrix metallopeptidase 11b)
